Organism: Homo sapiens
Source: Enrichr library ChEA 2022
Set type: target genes near binding peaks of a transcription factor in ChIP experiments
Resource: https://maayanlab.cloud/chea3/

Genes (1678):
ABCA7, ABCC2, ABCD1, ABCD3, ABI1, ABL2, ABR, ABTB2, ACADM, ACADS, ACAP3, ACE, ACER3, ACOT1, ACOT2, ACOT4, ACOT7, ACP6, ACSF2, ACSL5, ACTB, ACTN1, ACVR2A, ADAM15, ADAM8,
ADAMTS14, ADAT3, ADCY4, ADD3, ADO, ADORA2B, ADPGK, ADRA2A, ADRA2B, ADRB1, AEN, AFAP1, AGBL2, AGL, AGPAT2, AGRN, AGT, AGTRAP, AHNAK2, AJAP1, AK2, AKR1A1, AKR1B15, AKR1C3, AKR1E2,
AKT1, AKT3, AKTIP, ALAS1, ALDH2, ALDH3B1, ALDH9A1, ALOX5, AMDHD2, AMIGO2, ANGEL2, ANKLE2, ANKRD1, ANKRD11, ANKRD13C, ANKRD13D, ANKRD2, ANKRD28, ANKRD35, ANKRD42, ANP32A, ANP32E, ANXA1, ANXA11, AP1S3,
APBA2, APH1A, APH1B, APLP1, APLP2, APOBEC3B, APOL2, AQP4, ARGLU1, ARHGAP12, ARHGAP21, ARHGAP22, ARHGAP23, ARHGAP30, ARHGAP4, ARHGAP5, ARHGAP6, ARHGEF1, ARHGEF12, ARHGEF16, ARHGEF17, ARHGEF2, ARID2, ARK2C, ARL4C,
ARL5B, ARL8A, ARNT, ARPC3, ARPC5, ARRDC2, ARTN, ARV1, ASAP3, ASB13, ASB5, ASH1L, ASRGL1, ATAD3A, ATAD3B, ATE1, ATF1, ATF3, ATF6, ATG4B, ATG4C, ATL2, ATOH7, ATP13A2, ATP1A1,
ATP1B3, ATP2A1, ATP6V0C, ATP8B2, ATXN2, ATXN7L2, ATXN7L3, AURKAIP1, AVPI1, AXIN1, AXIN2, AZIN1, B3GNT3, B3GNT6, B4GALT2, B4GALT4, BACE2, BACH1, BAG3, BAHCC1, BAIAP2, BAIAP2L1, BAIAP3, BAMBI, BARX2,
BATF3, BCAM, BCAN, BCAR1, BCAR3, BCAT1, BCL10, BCL7A, BCR, BDNF, BFAR, BHLHA9, BHLHE40, BHLHE41, BICC1, BLZF1, BMF, BMP6, BMPR1A, BMPR2, BOLA1, BRWD1, BSDC1, BSG, BSND,
BTBD19, BTBD3, BTBD7, BTG1, C1QC, C1QL4, C2CD2L, C2CD4D, C4BPB, CABYR, CACNA1S, CACNG6, CALB2, CALM2, CALM3, CAMK1D, CAMK1G, CAMK2G, CAMK2N1, CAMKK1, CAMTA1, CAP1, CAPN1, CAPN2, CAPN9,
CAPNS1, CAPRIN1, CAPZB, CASP8, CASP9, CASZ1, CAV2, CBL, CBX4, CC2D1B, CCAR1, CCDC15, CCDC28B, CCDC83, CCDC85B, CCDC85C, CCDC87, CCDC88C, CCNJ, CCNY, CCT8, CD151, CD160, CD1D, CD2BP2,
CD300LF, CD55, CD58, CD59, CD9, CDA, CDC20, CDC34, CDC42, CDC42BPA, CDC42BPB, CDC42BPG, CDC42EP1, CDC42EP5, CDCA8, CDCP1, CDH2, CDH24, CDK11A, CDK17, CDK18, CDK2AP1, CDK8, CDKL1, CDKN1B,
CDKN1C, CDKN2C, CDON, CDR2, CEBPG, CELA3B, CENPI, CENPV, CEP170, CEP55, CES2, CGB8, CGN, CHD1L, CHD9, CHIC2, CHKA, CHMP6, CHPT1, CHRM1, CHRNA5, CHST3, CIC, CISD1, CITED4,
CKB, CLCC1, CLCF1, CLCNKB, CLDN25, CLDN9, CLIC4, CLIP1, CLIP4, CLK3, CLSPN, CLSTN1, CMIP, CMPK1, CMTM4, CNIH3, CNIH4, CNKSR1, CNKSR3, CNN2, CNN3, CNNM1, COL17A1, COL18A1, COL1A1,
COL9A2, COL9A3, COMTD1, CORO2B, COTL1, COX6B2, COXFA4L2, CPD, CPT1A, CPT2, CREB1, CREB3L1, CREG1, CRIP2, CRYZ, CSGALNACT2, CSMD2, CSNK1A1, CSRNP1, CST3, CST6, CSTF2T, CTBS, CTCF, CTDSPL,
CTNNA1, CTNNBIP1, CTNND1, CTSD, CTSE, CTSS, CTTN, CUEDC1, CYB561D1, CYB5R1, CYP11A1, CYP26A1, CYP27B1, CYP2C18, CYP2E1, CYP2J2, CYP46A1, CYP4V2, CYP4X1, DAGLA, DAPK3, DBT, DCAF5, DCAF8, DCDC2,
DCUN1D5, DDAH1, DDI2, DDIT4, DDOST, DDX10, DDX21, DDX27, DDX6, DEAF1, DEDD, DEFB1, DEGS1, DENND1B, DENND4B, DENND5B, DEPDC1B, DEXI, DFFA, DFFB, DGKZ, DHCR24, DHDDS, DHRS12, DHRS3,
DHX32, DHX9, DIABLO, DIP2B, DIS3L, DISC1, DLAT, DLGAP5, DLL4, DMAP1, DNA2, DNAJA4, DNAJB1, DNAJB12, DNAJB6, DNAJC1, DNAJC15, DNAJC22, DNASE1, DOCK1, DOCK7, DOCK9, DPYD, DRAM1, DRC8,
DSC2, DSTN, DTHD1, DTX4, DUSP14, DUSP5, DVL1, DYNC1H1, DYNLL2, DYRK1A, E2F7, EBPL, ECE1, ECHS1, ECM1, EEA1, EEF1G, EEIG2, EFHD2, EFNA1, EFNB2, EGR2, EHBP1L1, EIF1AD, EIF2B3,
EIF3M, EIF4EBP1, EIF4EBP2, EIF4G2, EIF4G3, EIF5, EIF5A, ELF3, ELK4, ELOVL1, ELOVL3, EME2, EML1, EML2, EML3, EML5, EML6, EMP1, EMP2, ENAH, ENO1, ENTPD7, EPB41, EPHA1, EPHA2,
EPHB2, EPHX1, EPHX4, EPOR, EPS8L2, EPS8L3, ERLIN1, ERRFI1, ESPN, ESPNL, ESRRA, ESYT1, ETNK1, ETS1, ETV3, EXO1, EXOC6B, EXOC8, EXOSC10, EYA3, EYA4, EZR, F11R, F3, F5,
FABP3, FADD, FAF1, FAM111B, FAM13C, FAM167B, FAM168B, FAM20B, FAM76A, FAT1, FBLIM1, FBRSL1, FBXL14, FBXL15, FBXL17, FBXO28, FBXO42, FBXO6, FBXW4, FCHSD2, FEM1B, FGF8, FHAD1, FHL3, FIGN,
FJX1, FLNB, FLRT2, FLVCR1, FMNL1, FNBP1L, FNBP4, FOLR1, FOSL1, FOXA2, FOXB1, FOXC1, FOXC2, FOXD1, FOXD2, FOXD3, FOXJ1, FOXO1, FRAT2, FREM2, FRRS1, FUBP1, FUCA1, FURIN, FXYD6,
FXYD7, FZD10, FZD7, FZD8, G2E3, GABPB2, GADD45A, GADD45B, GAL3ST2, GALE, GALNT2, GANAB, GATA6, GATAD2B, GBP3, GDE1, GDI2, GFM2, GGPS1, GJA1, GJB3, GJB4, GJB5, GJC1, GJC2,
GLI1, GLP1R, GLRX2, GLUD1, GLUL, GMNN, GMPS, GNA13, GNB1, GNB2, GNG12, GNG3, GON4L, GORASP2, GPAM, GPATCH3, GPC1, GPCPD1, GPN1, GPR149, GPR153, GPR157, GPR161, GPRIN2, GPSM2,
GPX4, GRHL3, GRIA2, GRK5, GSG1, GSK3A, GSPT1, GSTM3, GSTO1, GSTP1, GTF2E2, GTF2IRD1, GTF3A, GTPBP4, GUCA2A, GUK1, H6PD, HABP2, HAL, HAS3, HAX1, HBB, HCN1, HCRTR1, HCST,
HDAC1, HDAC7, HDDC3, HECTD1, HECTD2, HELZ, HERC4, HERPUD2, HES2, HES3, HES4, HES7, HFM1, HHEX, HIP1R, HIVEP1, HIVEP2, HIVEP3, HK1, HKDC1, HMGCL, HMMR, HNRNPF, HNRNPR, HNRNPU,
HNRNPUL2, HOOK1, HOOK2, HOXA3, HOXB1, HOXB6, HOXD11, HP1BP3, HPCAL1, HPGD, HS2ST1, HS3ST1, HSBP1L1, HSPA12A, HSPA6, HSPB8, HSPG2, HTR1D, HTR3A, HTR7, HYI, HYLS1, HYOU1, ICAM5, ICMT,
ICOSLG, ID3, IER5, IFFO2, IFIT3, IFT140, IGFBP3, IGFBP4, IGFBP6, IGFL1, IGSF3, IGSF8, IL10, IL15RA, IL33R, IL6R, ILF2, INF2, INHBE, INO80, INO80D, INPPL1, INSIG1, INSM2, INSRR,
INTS7, IQGAP3, IRF1, IRF2, IRF2BP2, IRF7, IRS1, ISG15, ISG20, ISG20L2, ITGB4, ITGBL1, ITIH2, ITPK1, ITPKA, ITPKB, ITPRIP, ITPRIPL2, IVL, IVNS1ABP, JAK1, JMJD1C, JOSD1, JUN, JUND,
KAZALD1, KCNAB2, KCNC4, KCNJ11, KCNK1, KCTD11, KCTD12, KCTD3, KDM1A, KDM5B, KHDRBS1, KHNYN, KIAA0319, KIAA0319L, KIAA0513, KIAA1614, KIAA2013, KIF11, KIF13A, KIF14, KIF1B, KIF21A, KIF26B, KIF5B, KISS1,
KLF13, KLF14, KLF16, KLHDC2, KLHDC7A, KLHL21, KLHL27, KLHL35, KLK11, KPNA6, KRT13, KRT18, KRT32, KRT5, KRT6A, KRT78, KRT8, KRT80, KRT86, KRTAP2-1, KTI12, KTN1, LAD1, LAMC1, LAPTM5,
LARP4, LBR, LCK, LCOR, LDB1, LDHA, LDLRAD1, LDLRAP1, LEPROT, LGALS3, LGALS3BP, LGMN, LIG3, LIMD2, LIN9, LINGO1, LIPA, LIPG, LMOD3, LONRF2, LOX, LOXL4, LPCAT1, LPIN1, LPXN,
LRFN4, LRIG2, LRP1, LRP5, LRP8, LRRC20, LRRC23, LRRC41, LRRC47, LRRC8B, LRRC8C, LSM10, LSM4, LTB4R2, LTBP3, LUC7L3, LUZP1, LY6D, LYPD3, LYPLA2, LYST, LZIC, MADD, MAGI3, MAGOH,
MAML2, MAML3, MAMSTR, MAN1C1, MANEAL, MAP1LC3B, MAP1S, MAP3K1, MAP3K14, MAP3K6, MAP3K8, MAP3K9, MAP7D1, MAPK3, MAPK6, MAPKAPK2, MARCKSL1, MARVELD1, MAST2, MATR3, MBOAT2, MCL1, MCM10, MCOLN3, MCRS1,
MDK, MECR, MED13, MED18, MED21, MEF2D, MEGF6, MEI1, MEN1, MET, METRN, METRNL, METTL13, MEX3A, MEX3B, MFSD2A, MGAT4B, MGST3, MIA2, MIB2, MID1IP1, MIER1, MIIP, MKI67, MKNK1,
MKNK2, MLLT3, MMACHC, MMP14, MMP15, MMP9, MN1, MNT, MNX1, MORF4L1, MORF4L2, MOV10, MPHOSPH8, MPZL1, MR1, MRPL20, MRPL23, MRPL55, MRPS14, MRPS15, MRTO4, MSI2, MSL1, MSL2, MSN,
MST1R, MTA2, MTF1, MTF2, MTHFD2L, MTHFR, MTOR, MTPAP, MUC1, MUC2, MUC4, MXI1, MXRA8, MYCBP, MYCBP2, MYH14, MYH9, MYO15B, MYO18A, MYO1B, MYO1C, MYO9B, MYOM3, MYSM1, N4BP1,
NAALADL1, NAB2, NADK, NAGLU, NANOS1, NAP1L4, NAPA, NASP, NAV1, NBEAL2, NBL1, NBN, NBPF1, NBPF3, NCF2, NCOA2, NCSTN, NDUFB7, NDUFS2, NDUFS5, NDUFS8, NEDD9, NEK2, NEK3, NEK6,
NEK7, NEXN, NFATC4, NFE2L2, NFIA, NFKB1, NFKBIA, NHLRC2, NHS, NHSL3, NIN, NIPAL3, NKX2-1, NKX2-8, NME2, NMI, NMNAT2, NMT2, NOC2L, NOM1, NOXO1, NPAS4, NPM3, NQO2, NR1H3,
NR2C1, NR2F2, NR5A2, NRIP1, NRP1, NRP2, NSFL1C, NSMCE4A, NSUN4, NT5C2, NTNG1, NTSR1, NUAK2, NUCKS1, NUDC, NUDT13, NUDT14, NUFIP2, NUP50, NUPR1, NUTF2, NVL, OAS1, OAZ1, ODF2L,
OLFML2A, OLFML2B, OMA1, OPTN, OR2V2, ORAI1, ORAI3, OSBPL1A, OTUD1, OTUD3, OXT, PABPC4, PABPN1, PACS1, PACSIN3, PADI1, PADI3, PAFAH1B2, PAFAH2, PAK1, PALMD, PANK1, PANK2, PANK4, PAOX,
PAPLN, PAPSS2, PARD3, PARK7, PBX1, PBX2, PBXIP1, PC, PCBD1, PCBP1, PCDH1, PCK2, PCOLCE, PCYT2, PDE4DIP, PDGFA, PDIK1L, PDLIM1, PDPK1, PDZD8, PDZK1, PDZK1IP1, PEA15, PEAR1, PER1,
PER3, PEX10, PEX11A, PEX14, PFKFB3, PFKP, PFN2, PGBD2, PGD, PGF, PHACTR4, PHC2, PHF13, PHLDA2, PHLDA3, PHTF1, PHYH, PI16, PI4KB, PIF1, PIGV, PIK3AP1, PIK3R3, PIM3, PINK1,
PIP4K2A, PIP4K2C, PIP5K1A, PIWIL1, PKN2, PKP2, PLA2G2E, PLA2G4E, PLA2G6, PLAT, PLAU, PLCD3, PLEKHA1, PLEKHA7, PLEKHG5, PLEKHG7, PLEKHH2, PLEKHM2, PLEKHN1, PLK3, PLOD1, PLS3, PMF1, PMM1, PMP22,
PMVK, PNKD, PNPLA3, PNRC2, POFUT4, POGK, POGZ, POLD4, POLR3C, POU2F1, PPCS, PPIH, PPL, PPM1B, PPM1J, PPM1M, PPM1N, PPOX, PPP1R13B, PPP1R13L, PPP1R14B, PPP1R3E, PPP1R8, PPP1R9B, PPP2R5A,
PPP2R5C, PPP3R1, PPT1, PRCC, PRDM7, PRDX1, PRDX6, PRF1, PRIM1, PRKAA2, PRKACB, PRKAR1A, PRKCA, PRKCQ, PRMT3, PRP4K, PRPF38B, PRR11, PRR13, PRSS41, PRTFDC1, PSEN2, PSMA6, PSMB2, PSME4,
PTBP2, PTDSS2, PTGFRN, PTGS2, PTHLH, PTMS, PTP4A2, PTPN14, PTPRE, PTPRF, PTPRH, PTPRU, PUM1, PUSL1, PWWP2B, PXN, QSOX1, RAB11A, RAB11FIP1, RAB11FIP2, RAB11FIP5, RAB13, RAB24, RAB26, RAB35,
RAB37, RAB38, RAB3A, RAB5B, RAD54L, RALGPS2, RALY, RAN, RAP1B, RAP1GAP, RAP1GDS1, RAP2B, RARG, RASA2, RASGRF1, RASSF7, RBBP4, RBM15, RBM25, RBM47, RBMXL1, RCAN3, RCC2, RCOR1, RCOR2,
RCOR3, RCSD1, RDH11, RDH5, RDX, RERE, RFX7, RGS19, RGS2, RHBDF2, RHBDL1, RHBDL2, RHCG, RHOB, RHOD, RHOV, RICTOR, RIN1, RIN3, RLF, RNASE6, RNASEL, RNF10, RNF11, RNF141,
RNF145, RNF169, RNF186, RNF187, RNF19B, RNF207, RNF220, ROBO3, ROR1, RPA2, RPAP2, RPF1, RPH3AL, RPL11, RPL21, RPL22, RPL36, RPLP0, RPLP2, RPP25, RPS27, RPS6KA4, RRM2, RRP15, RSL24D1,
RTKN2, RUNX1, RUNX3, RUSC1, RWDD3, RXFP4, RXRA, S100A1, S100A11, S100A16, S100A2, S100A4, S100A5, S100A6, S100PBP, S1PR1, SAC3D1, SACK1A, SACK1E, SALL4, SAMD13, SASH3, SAT1, SAV1, SCCPDH,
SCD, SCNN1D, SCYL3, SDC3, SDHB, SDR16C5, SDR9C7, SEC14L1, SEC14L5, SEC16B, SEC22B, SEL1L3, SELPLG, SEMA4B, SEMA4D, SEMA4G, SEMA7A, SEPHS1, SERBP1, SERINC2, SERPINA1, SERPINE1, SERTAD3, SESN2, SETDB1,
SF1, SF3A3, SF3B3, SFN, SFPQ, SFT2D2, SFXN3, SGK1, SGMS1, SGPP2, SH2B3, SH2D4A, SH2D4B, SH2D5, SH3BGRL3, SH3BP2, SH3GLB1, SH3PXD2A, SHC3, SHISA2, SIGIRR, SIK2, SIK3, SIN3A, SIRPB2,
SIRT1, SIX1, SIX4, SKI, SLAMF6, SLC12A6, SLC13A5, SLC14A2, SLC16A1, SLC16A3, SLC16A4, SLC19A2, SLC1A5, SLC22A15, SLC25A22, SLC25A23, SLC25A28, SLC25A29, SLC25A33, SLC25A45, SLC25A46, SLC26A11, SLC26A9, SLC27A3, SLC29A2,
SLC2A1, SLC2A13, SLC30A1, SLC30A2, SLC30A7, SLC30A9, SLC35C1, SLC35D1, SLC35F2, SLC38A2, SLC3A2, SLC41A1, SLC44A3, SLC45A3, SLC45A4, SLC4A9, SLC5A11, SLC5A2, SLC5A5, SLC6A6, SLC6A9, SLC7A1, SLC7A6, SLCO4A1, SLITRK5,
SLK, SLTM, SMAD7, SMAP2, SMARCB1, SMARCD2, SMNDC1, SMPD1, SMPDL3B, SMURF1, SMURF2, SNCG, SNRNP25, SNRPE, SNRPN, SNX27, SNX33, SOAT1, SOCS2, SOCS7, SORL1, SOX13, SOX3, SOX7, SOX9,
SP1, SP3, SPAG17, SPATA1, SPATS2, SPATS2L, SPEN, SPG7, SPOCK2, SPRR2A, SPRY1, SPRY2, SPSB1, SPSB2, SPTAN1, SPTBN1, SPTBN2, SPTBN5, SRGAP1, SRM, SRMS, SRP9, SRPX2, SRRM1, SSBP3,
SSBP4, SSH1, SSU72, SSX2IP, ST14, ST3GAL4, ST3GAL6, ST6GALNAC1, ST8SIA6, STAMBP, STIL, STIM2, STIP1, STK11, STK17B, STK32C, STK35, STK40, STMN1, STON2, STRN3, STX12, STX6, SUPT16H, SUV39H2,
SV2A, SWAP70, SYCP2, SYDE2, SYF2, SYNC, SYNGR2, SYNRG, SYT8, SYTL1, TACSTD2, TADA1, TAF12, TAF3, TAF5, TAF6L, TAGLN2, TANK, TARDBP, TBC1D12, TBC1D8, TCEA3, TCF4, TCF7L2, TCN1,
TCP11L1, TDRD5, TDRD9, TDRKH, TEAD4, TESC, TESK2, TFAP4, TFCP2, TGFB1, TGFB2, THAP3, THEM4, THOC6, TIMELESS, TINAGL1, TIPRL, TLE3, TLL2, TM4SF18, TM4SF4, TM7SF2, TMBIM1, TMCC3, TMCO4,
TMED2, TMEM121, TMEM123, TMEM138, TMEM14C, TMEM165, TMEM167B, TMEM169, TMEM170B, TMEM205, TMEM222, TMEM33, TMEM39B, TMEM45B, TMEM50A, TMEM51, TMEM52, TMEM53, TMEM59, TMEM63A, TMEM82, TMEM9, TMEM9B, TMPRSS11D, TMSB10,
TNFRSF10D, TNFRSF14, TNFRSF18, TNFRSF21, TNFRSF9, TNFSF18, TNNT1, TNNT2, TOE1, TOM1, TOMM20, TOMM40L, TOR1AIP1, TOX2, TOX3, TPCN1, TPM4, TPRG1L, TPRN, TRAF5, TRDMT1, TRIM11, TRIM17, TRIM33, TRIM34,
TRIM37, TRIM6-TRIM34, TRIM65, TRIM8, TRMT61A, TRNAU1AP, TRNP1, TROAP, TSKU, TSPAN14, TSPAN15, TSPAN2, TSPAN3, TSPAN5, TSPAN8, TSSC4, TSSK4, TSTD1, TTC13, TTC22, TTC39C, TTC9, TTF2, TTLL6, TUBA1A,
TUBA1C, TUBB3, TUFT1, TXLNA, TXNIP, TYW3, UACA, UAP1, UBAC2, UBAP2L, UBE2D1, UBE2D2, UBE2G2, UBE2J2, UBE2L3, UBE2T, UBE2V1, UBE4B, UBIAD1, UBR4, UBXN10, ULK1, ULK2, ULK3, URB2,
UROD, USF1, USP1, USP24, USP25, USP3, USP33, USP36, USP43, USP47, USP48, VAMP3, VAMP8, VASN, VCAN, VCL, VDAC2, VEZF1, VILL, VPS11, VPS13D, VPS45, VSIG10L, VSIG2, VWA1,
WAC, WASF2, WDR1, WDR11, WDR3, WDR31, WDR47, WDR74, WDR77, WDR89, WDTC1, WHAMM, WNK1, WNT9A, WSB2, WWTR1, XKR8, XPNPEP1, XPO1, XPOT, YAP1, YBX1, YIF1A, YIPF1, YPEL2,
YRDC, YTHDF2, YY1AP1, ZBTB1, ZBTB10, ZBTB34, ZBTB40, ZBTB41, ZBTB42, ZBTB48, ZBTB7A, ZBTB7B, ZBTB8A, ZBTB8B, ZC3H12A, ZC3H4, ZCCHC17, ZFHX3, ZG16, ZHX2, ZMIZ1, ZMYM1, ZMYM2, ZMYM5, ZMYND8,
ZNF202, ZNF25, ZNF34, ZNF341, ZNF488, ZNF496, ZNF503, ZNF511, ZNF516, ZNF518A, ZNF580, ZNF600, ZNF616, ZNF639, ZNF652, ZNF664, ZNF672, ZNF684, ZNF710, ZNF736, ZNF804A, ZNF839, ZRANB2, ZSCAN16, ZSWIM4,
ZXDC, ZYG11B, ZZZ3

Gene list: KLF4 26769127 Chip-Seq PDAC-Cell Line Human
Study: PMID:26769127
